muscle cell of mesothoracic pleurosternal muscle 59
Drosophila melanogaster, Alliance of Genome Resources curated wild-type expression

Any muscle cell (FBbt:00005074) that is part of some mesothoracic pleurosternal muscle 59 (FBbt:00058915).

Identifier: FBbt:00003394
Synonyms: muscle cell of pleurosternal 1; ps1 muscle cell
Parent terms: is a mesothoracic pleurosternal muscle cell; part of mesothoracic pleurosternal muscle 59

Genes expressed here (1):
- dsx (doublesex): (adult stage, in situ reporter) PMID:24183665
